CAMKV (Homo sapiens): relations recorded in MSigDB transcription factor motif sets

CAMKV has its expression controlled by EGR1; EGR2; EGR3; GTF3A; HMGA1; HSF2; ITGAL; MAX; MAZ; MYC; MYCN; MYOD1; NHLH1; NR3C1; PITX2; POU2F1; REPIN1; RFX1; SP1; TFCP2.